Organism: Bos taurus
Source: Gene Ontology annotations
Aspect: biological process
Evidence codes: IEA electronic annotation

Genes annotated directly: involved in, IEA (4):
- NFKBIZ (NFKB inhibitor zeta)
- BRF2 (BRF2 RNA polymerase III transcription initiation factor subunit)
- BRF1 (BRF1 RNA polymerase III transcription initiation factor subunit)
- GTF2B (general transcription factor IIB)

Further genes annotated to more specific terms (22):
BDP1, TAF6, ESR1, TAF12, GTF2E2, SMARCA4, TBP, LOC112442960, TAF3, TAF5, TAF1B, TAF4, F1MP59, TAF2, TAF11, TAF1C, GTF2A2, G3N2A6, SMARCB1, TAF7, TAF6L, TAF9

GO term: transcription preinitiation complex assembly
The formation of a large multiprotein-DNA complex that self-assembles on gene promoter through the sequential recruitment of the general initiation factors that compose the preinitiation complex (PIC). The PIC engages the RNA polymerase on its DNA template strand and sparks polymerization of the first few RNA nucleotides.
Identifier: GO:0070897
Synonyms: DNA-dependent transcriptional preinitiation complex assembly; DNA-templated transcriptional preinitiation complex assembly
Parent terms: is a protein-DNA complex assembly; part of DNA-templated transcription initiation
Child terms with annotated genes: RNA polymerase I preinitiation complex assembly (7); RNA polymerase II preinitiation complex assembly (15); RNA polymerase III preinitiation complex assembly (1)
